Organism: Macaca mulatta
Source: Gene Ontology annotations
Aspect: biological process
Further genes annotated only to more specific terms: 719
Evidence codes: IBA biological aspect of ancestor; IEA electronic annotation

Genes annotated directly (3):
- ACTB (actin beta): involved in, IEA; IBA
- LRATD1 (LRAT domain containing 1): involved in, IBA; IEA
- PHACTR1 (phosphatase and actin regulator 1): involved in, IEA; IBA

Genes annotated directly: involved in, IBA (7):
- LOC705671 (actin, cytoplasmic 1)
- LOC700393 (POTE ankyrin domain family member G)
- ACTL8 (actin like 8)
- ACTBL2 (actin beta like 2)
- ACTG1 (actin gamma 1)
- ACTE1 (actin epsilon 1)
- BRK1 (BRICK1 subunit of SCAR/WAVE actin nucleating complex)

Genes annotated directly: involved in, IEA (13):
ADAM17, CD34, DRC4, ELMO1, EPHA2, ETS1, FSCN1, ITGB4, MMP14, PLEC, SCN11A, SRPX2, TGFBR1

GO term: cell motility
Any process involved in the controlled self-propelled movement of a cell that results in translocation of the cell from one place to another.
Identifier: GO:0048870
Synonyms: cell locomotion; movement of a cell
Parent terms: is a cellular process
Child terms with annotated genes: cilium or flagellum-dependent cell motility (137); cell migration (590); cell motility involved in cerebral cortex radial glia guided migration (4); cytoplasmic actin-based contraction involved in cell motility (1); actin polymerization-dependent cell motility (3); sperm motility (121)
